Organism: Homo sapiens
Source: miEAA, miRPathDB GO Biological process mature

microRNAs (62):
hsa-miR-103a-3p hsa-miR-574-3p hsa-miR-128-3p hsa-miR-125a-5p hsa-miR-451a hsa-miR-15b-5p hsa-miR-31-5p hsa-miR-199a-5p hsa-miR-1255b-5p hsa-miR-155-3p hsa-miR-143-3p hsa-miR-200c-3p hsa-miR-193a-3p hsa-miR-22-3p hsa-miR-1255a hsa-miR-133b hsa-miR-491-5p hsa-miR-378a-3p hsa-miR-221-3p hsa-miR-133a-3p hsa-miR-9-3p hsa-miR-186-5p hsa-miR-21-5p hsa-miR-210-3p hsa-miR-184
hsa-miR-27a-3p hsa-miR-100-5p hsa-miR-155-5p hsa-miR-16-2-3p hsa-miR-223-3p hsa-miR-126-3p hsa-miR-181a-5p hsa-miR-33a-5p hsa-miR-195-5p hsa-miR-1471 hsa-miR-30c-5p hsa-miR-34a-5p hsa-miR-30e-5p hsa-miR-203a-3p hsa-miR-205-5p hsa-miR-18a-5p hsa-miR-15a-5p hsa-miR-193b-3p hsa-miR-200a-3p hsa-miR-448 hsa-miR-149-5p hsa-miR-615-3p hsa-miR-6826-5p hsa-miR-625-3p hsa-miR-29a-3p
hsa-miR-30a-5p hsa-miR-494-3p hsa-miR-195-3p hsa-miR-656-3p hsa-miR-4761-3p hsa-miR-6818-5p hsa-miR-185-5p hsa-miR-550a-3p hsa-miR-497-5p hsa-miR-16-5p hsa-miR-200c-5p hsa-miR-196b-5p

microRNA set: regulation of cellular localization
